retinol metabolic process (GO:0042572)
Drosophila melanogaster, FlyEnrichr library GO Biological Process GeneRIF Predicted zscore

Set type: genes predicted for the term from their co-expression with genes already linked to it

Genes (97):
Ace Acsl Actbeta Adh Aldh alphaSnap Amph anchor Aplip1 Arr2 bdl Cadps CarT CASK Cds CG17919 chp comt Cow cpx crc cry Culd speck Desat1
DNaseII dsb e eas eys Fbxl4 futsch Galphaq Ggamma1 Gk1 Gpdh1 gzl Hs3st-A Idgf4 inaD Irk2 List Loxl2 Lpin ltl Mhcl Mob2 nec Nep1 Nep3
Nep4 ninaB ninaC ninaE norpA Nrx-1 nSyb nwk Oda Pde6 Pdfr Pdh per PKD Pkn Pph13 Rab3 rdgB repo retinin Rh5 Rh6 Schip1 Shal shi
Sidpn Sik2 slgA SPE stmA stops Syn Synd Syt1 Syt4 t tau tim Treh trp trpl tsl Tusp unc-104 wat wit wkd
